Organism: Homo sapiens
Source: Harmonizome dataset DisGeNET Gene-Disease Associations
Set type: disease
Association: gene-disease associations curated from genetic association studies
Measurement: genetic association by data aggregation from genome-wide association and other genetic association studies

Genes (46):
- IL2 (interleukin 2)
- TNF (tumor necrosis factor)
- TRPC6 (transient receptor potential cation channel subfamily C member 6)
- HPD (4-hydroxyphenylpyruvate dioxygenase)
- OPRK1 (opioid receptor kappa 1)
- DGCR8 (DGCR8 microprocessor complex subunit)
- ARID3B (AT-rich interaction domain 3B)
- MTHFR (methylenetetrahydrofolate reductase)
- GABRA1 (gamma-aminobutyric acid type A receptor subunit alpha1)
- VSX1 (visual system homeobox 1)
- C9orf72 (C9orf72-SMCR8 complex subunit)
- SCLY (selenocysteine lyase)
- LMX1B (LIM homeobox transcription factor 1 beta)
- STK32C (serine/threonine kinase 32C)
- COMT (catechol-O-methyltransferase)
- SLC6A3 (solute carrier family 6 member 3)
- XK (X-linked Kx blood group antigen, Kell and VPS13A binding protein)
- IL6 (interleukin 6)
- DTNBP1 (dystrobrevin binding protein 1)
- HP1BP3 (heterochromatin protein 1 binding protein 3)
- GAD2 (glutamate decarboxylase 2)
- MAOA (monoamine oxidase A)
- NPC1 (NPC intracellular cholesterol transporter 1)
- CYP21A2 (cytochrome P450 family 21 subfamily A member 2)
- DDC (dopa decarboxylase)
- DDX53 (DEAD-box helicase 53)
- IFNA2 (interferon alpha 2)
- BRAF (B-Raf proto-oncogene, serine/threonine kinase)
- AGO2 (argonaute RISC catalytic component 2)
- SLC6A4 (solute carrier family 6 member 4)
- NOS1 (nitric oxide synthase 1)
- SNAP25 (synaptosome associated protein 25)
- DRD3 (dopamine receptor D3)
- TTC9B (tetratricopeptide repeat domain 9B)
- IL10 (interleukin 10)
- CCN6 (cellular communication network factor 6)
- POMC (proopiomelanocortin)
- ABCB1 (ATP binding cassette subfamily B member 1)
- DRD4 (dopamine receptor D4)
- CD163 (CD163 molecule)
- TAL1 (TAL bHLH transcription factor 1, erythroid differentiation factor)
- PPM1K (protein phosphatase, Mg2+/Mn2+ dependent 1K)
- BDNF (brain derived neurotrophic factor)
- ALB (albumin)
- GRIA1 (glutamate ionotropic receptor AMPA type subunit 1)
- KRT7 (keratin 7)

Set: Diagnosis, Psychiatric
Link: https://www.disgenet.org/browser/0/1/0/C0376338
